RTL9 (Homo sapiens): relations recorded in MSigDB transcription factor motif sets

RTL9 has its expression controlled by BACH1; BACH2; CEBPA; CEBPG; EGR4; ELK1; FOXA1; FOXA2; FOXD3; FOXF2; FOXI1; FOXJ1; FOXJ2; FOXL1; FOXO1; FOXO3; FOXO4; FOXQ1; GFI1; HMX1; HNF1A; HOXA4; HSF1; IRF1; IRF2.
RTL9 has its expression controlled by JUN; LMO2; MEF2A; NHLH1; NR1H3; PAX3; PAX4; PITX2; PRRX2; REPIN1; RORA; RXRB; SOX9; SP1; SRY; STAT1; TAL1; TBP; TCF12; TCF3; TFAP2A; TFAP4; ZIC1.